L-malate dehydrogenase (NAD+) activity
Escherichia coli K-12, Gene Ontology annotations

Catalysis of the reaction: (S)-malate + NAD+ = oxaloacetate + NADH + H+.

Identifier: GO:0030060
Synonyms: NAD-L-malate dehydrogenase activity
Parent terms: is a malate dehydrogenase activity; is a oxidoreductase activity, acting on the CH-OH group of donors, NAD or NADP as acceptor
Aspect: molecular function
Evidence codes: EXP inferred from experiment; IBA biological aspect of ancestor; IEA electronic annotation

Genes annotated directly (1):
- mdh (malate dehydrogenase): enables, EXP PMID:2993232; EXP PMID:7028159; IEA; IBA
